Organism: Mus musculus
Source: Enrichr library KOMP2 Mouse Phenotypes 2022
Set type: genes associated with a phenotype
Resource: https://www.mousephenotype.org/

Genes (23):
- Acoxl (acyl-Coenzyme A oxidase-like)
- Aimp1 (aminoacyl tRNA synthetase complex-interacting multifunctional protein 1)
- C1qtnf12 (C1q and tumor necrosis factor related 12)
- Cand1 (cullin associated and neddylation disassociated 1)
- Chmp2b (charged multivesicular body protein 2B)
- Clasp1 (CLIP associating protein 1)
- Dnmbp (dynamin binding protein)
- Egr1 (early growth response 1)
- Fsd2 (fibronectin type III and SPRY domain containing 2)
- Gp2 (glycoprotein 2 zymogen granule membrane)
- Kcnh8 (potassium voltage-gated channel, subfamily H (eag-related), member 8)
- Kiss1r (KISS1 receptor)
- Larp1 (La ribonucleoprotein 1, translational regulator)
- Micu3 (mitochondrial calcium uptake family, member 3)
- Neurl4 (neuralized E3 ubiquitin protein ligase 4)
- Nhlh2 (nescient helix loop helix 2)
- Nucb1 (nucleobindin 1)
- Pole2 (polymerase (DNA directed), epsilon 2 (p59 subunit))
- Rpe (ribulose-5-phosphate-3-epimerase)
- Shld1 (shieldin complex subunit 1)
- Slc25a18 (solute carrier family 25 (mitochondrial carrier), member 18)
- Ubtf (upstream binding transcription factor, RNA polymerase I)
- Wdr11 (WD repeat domain 11)

Set: Absent Seminal Vesicle (MP:0003642)
